Spina Bifida Occulta
Homo sapiens, Enrichr library DisGeNET

Set type: genes associated with a disease
Resource: https://www.disgenet.org

Genes (27):
PTPN11, SALL4, IRF6, COLEC10, CREBBP, SLC19A1, CUL7, CCBE1, FLNB, PORCN, COLEC11, HES7, MASP1, ARID1B, RUNX2, RFC1, MYH3, PTCH1, DACT1, EP300, RAB23, RECQL4, KCNH1, MTHFR, AMER1,
FUZ, VANGL2
